Sentinel Node (Disorder)
Homo sapiens, Harmonizome dataset DisGeNET Gene-Disease Associations

Link: https://www.disgenet.org/browser/0/1/0/C0677944
Set type: disease
Association: gene-disease associations curated from genetic association studies
Measurement: genetic association by data aggregation from genome-wide association and other genetic association studies

Genes (120):
TYR, PTGS2, SPZ1, KRT17, NEURL1, RAB40B, EPB41L3, THBS1, VEGFC, FOXK1, MAGEA2, CD1A, VEGFA, SMAD4, CEACAM5, SMUG1, ARLN, RASSF2, MAGEA2B, FOLH1, SLN, NOC2L, CSF2, MT-CO2, CALCA,
PRSS55, S100B, S100A1, VEGFB, IRF2, DLX4, CKAP4, VEGFD, PLAG1, BAGE3, DCT, WDHD1, EGF, PMP22, FSD1, ERBB3, KLK3, NCOA3, PSAT1, ICAM1, PLK1, INSM1, PIK3CA, GRN, TP53,
EZR, CXCR4, FOXP3, KRT20, KRT5, KRT18, USHBP1, LIAT1, RASSF1, NR0B1, ERBB2, KRT19, PGR, PIGR, PROS1, MPZ, CD274, NEU1, TYRP1, ACTB, MUC1, TP63, CD44, SPP1, MRC1,
NRAS, MAGEC2, BRAF, ESR1, HLA-G, CRISP2, EGFR, CADM1, UVRAG, PLAU, TLR3, NPEPPS, TFAP2A, PLOD2, FSD1L, LYVE1, POTEF, CAT, POU5F1, ERBB4, COL18A1, MLANA, CDKN2A, RARA, RPE65,
RRS1, MCHR2, KDR, EPCAM, FLT1, PDCD1, GSTP1, IL6, PDGFD, GNA12, ALB, RTL1, APC, IL10, MIA, KIR2DL1, FLT4, NHS, KIR2DL3, PHGR1
